# LINC02403

Organism: Homo sapiens
Source: Enrichr library lncHUB lncRNA Co-Expression
Set type: genes whose expression correlates most with the named gene across public RNA-seq samples
Resource: https://amp.pharm.mssm.edu/lnchub/

Genes (100):
- ATXN7L3B (ataxin 7 like 3B)
- TSPAN31 (tetraspanin 31)
- PRPF38A (pre-mRNA processing factor 38A)
- DYRK2 (dual specificity tyrosine phosphorylation regulated kinase 2)
- ADAMTS5 (ADAM metallopeptidase with thrombospondin type 1 motif 5)
- PTCH1 (patched 1)
- NACA2 (nascent polypeptide associated complex subunit alpha 2)
- ARHGEF25 (Rho guanine nucleotide exchange factor 25)
- ATF1 (activating transcription factor 1)
- BIN1 (bridging integrator 1)
- DRAM1 (DNA damage regulated autophagy modulator 1)
- OLFML2B (olfactomedin like 2B)
- GLT6D1 (glycosyltransferase 6 domain containing 1)
- SMUG1 (single-strand-selective monofunctional uracil-DNA glycosylase 1)
- MARS1 (methionyl-tRNA synthetase 1)
- PLAC9 (placenta associated 9)
- TWIST2 (twist family bHLH transcription factor 2)
- DNAJC14 (DnaJ heat shock protein family (Hsp40) member C14)
- TDG (thymine DNA glycosylase)
- PSMD9 (proteasome 26S subunit, non-ATPase 9)
- COL6A1 (collagen type VI alpha 1 chain)
- HSP90B1 (heat shock protein 90 beta family member 1)
- KMT5A (lysine methyltransferase 5A)
- PRND (prion like protein doppel)
- PIP4K2C (phosphatidylinositol-5-phosphate 4-kinase type 2 gamma)
- NUP37 (nucleoporin 37)
- DTX3 (deltex E3 ubiquitin ligase 3)
- EFCC1 (EF-hand and coiled-coil domain containing 1)
- ATP23 (ATP23 metallopeptidase and ATP synthase assembly factor homolog)
- DCN (decorin)
- MTRFR (mitochondrial translation release factor in rescue)
- WASHC3 (WASH complex subunit 3)
- R3HDM2 (R3H domain containing 2)
- SLC35E3 (solute carrier family 35 member E3)
- TMED2 (transmembrane p24 trafficking protein 2)
- METTL1 (methyltransferase 1, tRNA methylguanosine)
- CCL26 (C-C motif chemokine ligand 26)
- GLT8D2 (glycosyltransferase 8 domain containing 2)
- DCTN2 (dynactin subunit 2)
- NAB2 (NGFI-A binding protein 2)
- LRP1 (LDL receptor related protein 1)
- SFRP5 (secreted frizzled related protein 5)
- FOXS1 (forkhead box S1)
- CTDSP2 (CTD small phosphatase 2)
- SBNO1 (strawberry notch homolog 1)
- SLC26A10P (solute carrier family 26 member 10, pseudogene)
- MEDAG (mesenteric estrogen dependent adipogenesis)
- SCUBE3 (signal peptide, CUB domain and EGF like domain containing 3)
- LHX4 (LIM homeobox 4)
- SOX18 (SRY-box transcription factor 18)
- FSTL1 (follistatin like 1)
- EEF1AKMT3 (EEF1A lysine methyltransferase 3)
- NACA (nascent polypeptide associated complex subunit alpha)
- MCRS1 (microspherule protein 1)
- GTF2H3 (general transcription factor IIH subunit 3)
- GSC (goosecoid homeobox)
- UQCC6 (ubiquinol-cytochrome c reductase complex assembly factor 6)
- PYGM (glycogen phosphorylase, muscle associated)
- FBXO31 (F-box protein 31)
- GLI1 (GLI family zinc finger 1)
- CD248 (CD248 molecule)
- FOXL1 (forkhead box L1)
- OR6C76 (olfactory receptor family 6 subfamily C member 76)
- LUM (lumican)
- BMPER (BMP binding endothelial regulator)
- CDK4 (cyclin dependent kinase 4)
- EXOC1L (exocyst complex component 1 like)
- PARPBP (PARP1 binding protein)
- CHRNA6 (cholinergic receptor nicotinic alpha 6 subunit)
- GPR78 (G protein-coupled receptor 78)
- VGLL3 (vestigial like family member 3)
- COL6A2 (collagen type VI alpha 2 chain)
- CPXM1 (carboxypeptidase X, M14 family member 1)
- SAXO6 (stabilizer of axonemal microtubules 6)
- BASP1 (brain abundant membrane attached signal protein 1)
- NPFF (neuropeptide FF-amide peptide precursor)
- AGAP2 (ArfGAP with GTPase domain, ankyrin repeat and PH domain 2)
- PTX3 (pentraxin 3)
- TARBP2 (TARBP2 subunit of RISC loading complex)
- SHMT2 (serine hydroxymethyltransferase 2)
- PCSK5 (proprotein convertase subtilisin/kexin type 5)
- SCYL2 (SCY1 like pseudokinase 2)
- MARCHF9 (membrane associated ring-CH-type finger 9)
- ELK3 (ETS transcription factor ELK3)
- B4GALNT1 (beta-1,4-N-acetyl-galactosaminyltransferase 1)
- NEMP1 (nuclear envelope integral membrane protein 1)
- PIWIL3 (piwi like RNA-mediated gene silencing 3)
- IL40 (interleukin 40)
- CDK2AP1 (cyclin dependent kinase 2 associated protein 1)
- XPO6 (exportin 6)
- FOXC2 (forkhead box C2)
- OS9 (OS9 endoplasmic reticulum lectin)
- MDM2 (MDM2 proto-oncogene)
- CPZ (carboxypeptidase Z)
- BDKRB2 (bradykinin receptor B2)
- KRT31 (keratin 31)
- TSFM (Ts translation elongation factor, mitochondrial)
- KRTAP19-8 (keratin associated protein 19-8)
- RAB21 (RAB21, member RAS oncogene family)
- EIF2B1 (eukaryotic translation initiation factor 2B subunit alpha)
